Organism: Homo sapiens
Source: Rat Genome Database disease ontology annotations
Evidence codes: IAGP association of genotype and phenotype

Genes annotated directly (1):
- CHCHD10 (coiled-coil-helix-coiled-coil-helix domain containing 10): IAGP from OMIM; IAGP from ClinVar PMID:25113787; IAGP from ClinVar PMID:25155093; 2 more

Disease: spinal muscular atrophy, Jokela type
A spinal muscular atrophy that is characterized by adult-onset of muscle cramps and fasciculations affecting the proximal and distal muscles of the upper and lower limbs and that has material basis in heterozygous mutation in the CHCHD10 gene on chromosome 22q11.
Identifier: DOID:0081356
Synonyms: SMAJ
Parent terms: is a autosomal dominant disease; is a spinal muscular atrophy
